Compounds and their targets, Probes & Drugs
Organism: Homo sapiens

PD005825: UPP1 (biochemical pActivity 7.08)
Neochlorogenic acid: UPPS (biochemical pActivity 5.64); REP (biochemical pActivity 4.4)
PD095853: UPPS (biochemical pActivity 5.96)
PD242621: UQCRB (cellular pActivity 5.1)
PD242593: UQCRB (cellular pActivity 5.3)
Benzene sulfonamide derivative 8: UQCRB (cellular pActivity 5.6)
Xanthosine 5'-monophosphate sodium salt: URA3 (biochemical pActivity 6.4); TAS1R1 (biochemical pActivity 4.0); TAS1R3 (biochemical pActivity 4.0)
PD059502: URA3 (biochemical pActivity 7.19); OMPDC (biochemical pActivity 6.0); PYRF (biochemical pActivity 4.91)
CCPD-Q: UREA (biochemical pActivity 4.38); UREB (biochemical pActivity 4.38)
n-acetylciprofloxacin: UREA (biochemical pActivity 5.65); ALDH1A1 (biochemical pActivity 4.65); KDM4E (biochemical pActivity 5.5)
PD169364: UREC (covalent)
PD169368: UREC (covalent)
PD169373: UREC (covalent)
PD169376: UREC (covalent)
Methyl 3,4-Dihydroxyphenylacetate: UREC (covalent)
PD169379: UREC (covalent)
PD169387: UREC (covalent)
PD169390: UREC (covalent)
PD169391: UREC (covalent)
PD169392: UREC (covalent)
PD169389: UREC (covalent; biochemical pActivity 4.01)
PD169362: UREC (covalent; biochemical pActivity 4.05)
PD169366: UREC (covalent; biochemical pActivity 4.14)
PD169374: UREC (covalent; biochemical pActivity 4.2)
PD169370: UREC (covalent; biochemical pActivity 4.3)
PD169372: UREC (covalent; biochemical pActivity 4.33)
PD169207: UREC (covalent; biochemical pActivity 4.36)
PD169233: UREC (covalent; biochemical pActivity 4.47)
PD169375: UREC (covalent; biochemical pActivity 4.59)
PD169361: UREC (covalent; biochemical pActivity 4.65)
PD169381: UREC (covalent; biochemical pActivity 4.65)
PD169365: UREC (covalent; biochemical pActivity 4.86)
PD169388: UREC (covalent; biochemical pActivity 4.89)
PD169363: UREC (covalent; biochemical pActivity 4.95)
PD169367: UREC (covalent; biochemical pActivity 5.11)
PD169369: UREC (covalent; biochemical pActivity 5.18)
PD169383: UREC (covalent; biochemical pActivity 5.67)
PD169384: UREC (covalent; biochemical pActivity 5.67)
PD169386: UREC (covalent; biochemical pActivity 5.68)
PD169385: UREC (covalent; biochemical pActivity 5.76)
